Organism: Mus musculus
Source: TFLink, small- and large-scale evidence

Targets (1):
Trp53

Transcription factor: Mdm2 (MDM2 proto-oncogene)
